Phenotype: abolished 5'-3' DNA/RNA helicase activity
Species: Schizosaccharomyces pombe
Database: PomBase single-locus phenotype annotations
Description: A molecular function phenotype in which 5'-3' DNA/RNA helicase activity is absent.
Identifier: FYPO:0006649
Synonyms: 5'-3' DNA/RNA helicase activity abolished
Parent terms: is a abolished catalytic activity; is a abnormal 5'-3' DNA/RNA helicase activity

Genes whose perturbation gives this phenotype (1):
- pfh1 (DNA repair and recombination protein): pfh1-L430P (amino_acid_mutation, Not assayed or wild type, gel electrophoresis) PMID:30053106; pfh1-delta21 (partial_amino_acid_deletion, Not assayed or wild type, gel electrophoresis) PMID:30053106; pfh1-L430A (amino_acid_mutation, Not assayed or wild type, gel electrophoresis) PMID:30053106; 1 more
